Organism: Homo sapiens
Source: Orphanet rare diseases and associated genes

Associated genes (3):
- CANT1 (calcium activated nucleotidase 1): disease-causing germline mutation(s) (loss of function), PMID:22539336
- CSGALNACT1 (chondroitin sulfate N-acetylgalactosaminyltransferase 1): disease-causing germline mutation(s), PMID:31325655 PMID:27599773
- XYLT1 (xylosyltransferase 1): disease-causing germline mutation(s) (loss of function), PMID:24581741

Disease: Desbuquois syndrome
Desbuquois syndrome (DBQD) is an osteochondrodysplasia characterized by severe micromelic dwarfism, facial dysmorphism, joint laxity with multiple dislocations, vertebral and metaphyseal abnormalities and advanced carpotarsal ossification. Two forms have been distinguished on the basis of the presence (type 1) or the absence (type 2) of characteristic hand anomalies. A variant form of DBQD, Kim variant, has also been described and is characterized by short stature and articular, minor facial and significant hand anomalies.
Identifier: ORPHA:1425
Parent terms: is a Primary bone dysplasia with multiple joint dislocations; is a Rare developmental defect with connective tissue involvement; is a Rare disease with glaucoma as a major feature
